Organism: Homo sapiens
Source: ChEA3 tissue library, pancreas
Content: genes co-expressed with the factor in samples of this tissue

Co-expressed genes (300):
MED28, SRSF12, RP11-722G7.1, LRRC28, ZNF738, MYOZ3, ZNF660, TMSB15B, GHR, YPEL1, ZNF761, PCDH11Y, ZNF626, AMN1, MAP1LC3C, FKBP7, DTWD1, ZNF669, DOCK8-AS1, ZNF583, ZNF90, YAF2, PDE6B, PRXL2A, CA14,
RP11-566K19.12, ZNF826P, FKBP1B, CATIP, LRRD1, CMB9-22P13.1, B3GALT1, MED15P9, ZFP82, ZSCAN2, TERF1, IHO1, ATCAY, ZNF681, ZNF813, NECAB1, COX18, BTF3L4, ZNF195, NAP1L6P, HYPK, ZNF850, ARL3, ZNF347, DPY19L3,
ZFP14, CYB5A, UBXN2A, MLLT11, CEACAM22P, ZNF250, SAT2, RP11-208P4.1, A1BG, SERF1A, C17orf75, DNALI1, FAM227B, LRRC57, ZNF490, COLEC12, BBIP1, ZNF154, RPAIN, ZFP42, MGC2752, ZNF665, DRAXIN, ZNF382, ZNF273,
TCEAL7, DAND5, DDX25, CSRP2, ATG10, RP11-331G2.6, WNT9B, TRAPPC2, RNF212, SOX11, CXXC4, GPX7, DRC8, KATNBL1, CCDC8, ZNF713, PCDHA10, RSPH9, ZC3H12B, RNF115, ZNF829, MYL6B, P2RX5-TAX1BP3, MORN3, LRTOMT,
CFHR1, FAM227A, ZNF793, TMEM191C, SNX22, FUNDC1, RP11-864N7.2, LYRM4, ZNF527, ZNF529, RP11-452N17.1, ATAD3C, FAM153CP, SPAG16, DLEU1, TUBB2B, ZNF345, GPC2, SRGAP3, ASRGL1, ZSWIM7, AGPAT4, RP11-153I24.5, ACYP2, AGXT,
BCL7A, GFOD3P, AC073065.3, LRRC49, DNAJC18, CRX, ZNF556, OARD1, TIMM10B, AC110926.4, SPMIP5, PACRG, BEND5, RPL36A-HNRNPH2, GUSBP3, ARID3B, RNASE4, CTD-2550O8.5, RP11-691N7.6, ZNF605, HDIP1, RPP14, SENP7, RP11-270M14.1, MTFMT,
C1orf210, BNIP3P28, RPL31P59, PTCHD4, KLHL7, FAM133DP, ZFR2, VASH2, ETFBKMT, KRABD5, OPHN1, NPFFR1, L1TD1, ASGR1, HUNK, COA8, PTGR2, SETMAR, ZNF891, GALNT16, IFT27, PDCD6IPP2, MRPS17P1, C1orf52, DET1,
TRIM13, AL928654.7, ACSS3, IFT22, LRRN4CL, SLC12A5, TRMT10B, PINLYP, PCDH11X, ZNF383, NPAP1, NANOG, TMEM266, CFAP97D1, TCEAL9, UNC13C, NME6, ATP6V0D2, EXD1, FRA10AC1, CCNB1IP1, RIIAD1, RIC3, PAAF1, PIGBOS1,
ZNF431, CTC-260F20.3, SLC19A4P, ZNF253, TCF23, HSD11B1L, RP11-87C12.2, ARL5A, HSD17B14, ZNF843, ADRA1A, SCAI, TVP23A, GPR157, ZNF875, AC018892.9, CNBD2, AS3MT, C2orf92, IDNK, PIGP, MCMDC2, CTC-539A10.7, CCDC60, RCN2,
PHKG1, RP11-2I17.1, QPRT, TAS2R4, SVBP, TYRO3, PCDHA9, ZBTB3, HERC2P5, ZNF835, ZBTB8A, RP11-385J1.3, CCDC28B, RNASEK-C17orf49, FOXP1, FABP7, GYG2, NREP, ZNF791, NLGN4X, ZNF563, RP1-37E16.12, CDO1, RPL3P4, TLCD3B,
MGST3, PBX1, TMEM116, PPP5D1P, NDUFC2-KCTD14, SPATS2, AK9, SULT2A1, AC016708.2, GSTA5, HERC2P8, NKAP, TSPAN10, AAMDC, TVP23C, STMND1, FSCN3, NGRN, TFDP2, HMGN3, ZNF157, MAP2K6, SCUBE3, BCAS4, RP11-52B19.10,
MAPKAPK5, SPATA7, CABCOCO1, LIN28B, TIAM2, RP11-195F19.5, CCDC152, CFAP107, ZNF714, ABRAXAS1, RPS6KA6, RP11-286N22.8, ACSL6, TMEM78, ZNF226, AL354828.1, OR7D2, RP11-124D2.7, PTPN5, LCMT1, OAZ2, ELOCP33, DGCR6, RGN, CNNM2

Transcription factor: ZNF677 (zinc finger protein 677)
